Organism: Homo sapiens
Source: Enrichr library Rare Diseases AutoRIF Gene Lists
Set type: genes associated with a disease
Resource: https://amp.pharm.mssm.edu/geneshot/

Genes (135):
AFP, AGA, AIM2, ANG, APC, ARID1A, ATM, BAD, BARD1, BAX, BCR, BIK, BMPR1A, BMPR2, BRAF, BRCA1, BRCA2, BRIP1, CASP5, CAST, CCNB1, CCND1, CD4, CDH1, CDKN2A,
CDX2, CEACAM5, CHEK2, CHIA, CTCF, CTNNB1, CYP1A1, DCC, DLD, E2F4, EGFR, EPCAM, ERBB2, ESR1, EXO1, FAP, FAS, FH, FMR1, FRY, GAN, GREM1, GRP, GSTM1, GSTP1,
GSTT1, HDAC2, HLA-A, HP, HPRT1, HRAS, IGF1, IGF2R, KIN, KIT, KRAS, KY, LUM, M6PR, MAK, MARCO, MBD4, MCC, MDM2, MEN1, MGMT, MKI67, MLH1, MLH3, MMUT,
MSC, MSH2, MSH3, MSH5, MSH6, MTHFR, MTOR, MUC2, MUC5AC, MUTYH, MYC, NAT2, NAV1, NEB, NF1, NIN, NOD2, NODAL, NPS, NRAS, NUCLEOLIN, OGG1, PALB2, PAM, PCNA,
PDCD1, PGD, PGR, PIK3CA, PMS1, PMS2, PMS2CL, POLD1, POLE, POLI, POMC, PRKN, PTEN, PTGS2, RAD50, RAD51, RAD51C, RAD51D, RB1, REN, RET, RHO, RINT1, SMAD4, STK11,
TAF1B, TCF4, TCF7L2, TG, TGFBR2, TNF, TP53, UBC, VHL, WT1

Gene set: Lynch syndrome
